# STK3 (serine/threonine kinase 3)

Organism: Homo sapiens
Source: KEA3, ARCHS4.coexp library
Content: genes co-expressed with the kinase across public RNA-seq samples

Co-expressed genes (300):
ABCA9, ABCC9, ACBD7, ACKR2, ACOT11, ADAM32, ADAMTSL3, ADGRD2, AGO3, AKR1B15, ALG11, ANKRD20A19P, ANKRD20A3P, ANKRD36BP2, AP4S1, APOL4, ARHGAP28, ASB3, ASB4, ASPA, ASTN2, ATP10B, ATP1A4, ATP9B, ATXN3,
B4GALNT2, BCAS4, BLOC1S6, BTBD19, C2CD3, C5AR2, CA5A, CACNB4, CAPS2, CATSPER2, CATSPERG, CCDC122, CCDC125, CCDC144A, CCDC169, CCDC171, CCDC30, CCDC90B, CDKL5, CEP43, CFAP221, CFAP54, CFAP69, CFAP92, CHST12,
CLN5, CMSS1, CNKSR3, CRYBB2P1, CSPG4P12, CYB5R4, CYB5R5, CYP27C1, CYP3A5, CYP46A1, CYSLTR1, DCDC1, DDHD1, DELEC1, DMAC2L, DNAL1, DNM1P46, DRC8, DYNAP, EFCAB12, EFCAB3, EFCAB6, EFHC1, EPB41L4A, EPPIN,
ERVW-1, EYS, FAM221A, FAM227A, FAM228B, FAM47E, FBXO15, FBXO48, FCRL5, FGF13, FOXL2NB, FRG1HP, FRK, FSIP2, GABPB2, GADL1, GALR1, GK5, GLIPR1L2, GNRHR2, GPR137C, GRAMD4P3, GSG1, GSTO2, GTF2IP7,
GTF2IRD2, GUSBP3, GYG2P1, HCAR1, HELB, HERC2P5, HERC2P8, HLA-DQA1, HLA-L, HLA-V, HNRNPA1P40, HNRNPA1P54, HSD17B2, HTN1, HTN3, HTRA4, HYKK, IGFL4, INO80C, INTU, IQCF3, KCNB1, KCNE4, KCNK6, KCNV1,
KCTD19, KIAA1328, KIAA2012, KIF6, KIR3DX1, KLF8, KPNA5, KYNU, LCLAT1, LDHAL6CP, LHFPL5, LINC02210, LRRC57, MAB21L3, MAS1, MBD5, MCF2L2, METTL21A, MGAT4C, MIPOL1, MORC4, MORN3, MOSPD2, MPV17L, MROH7,
MRPS17P1, MTO1, MYLK3, MYORG, NAV3, NEDD4, NME7, NPAP1, NPFFR1, NUGGC, NXNL2, ODF2L, OLA1P3, OPA3, OPHN1, OPRD1, OPRM1, OR11A1, OR7D2, ORC4, PACRGL, PARP15, PATE4, PCDHA4, PCDHB1,
PCDHGA8, PDE11A, PDP2, PEAK1, PGBD2, PGBD4, PGM5P2, PKD1L2, PLEKHA5, POTEC, POU5F2, PPIAL4G, PPP5D1P, PRDM5, PRDM7, PTGR2, PUS7L, RAD51D, RASEF, RBM22P2, RDH16, REXO1L1P, RILPL1, RNFT2, RPAP2,
RPS6KA5, SBSPON, SCART1, SCLY, SDCCAG8, SFT2D2, SFXN2, SH2D3A, SHC4, SHISA9, SHPRH, SKINT1L, SLC14A2, SLC22A25, SLC27A5, SLC35E3, SLC9A4, SLFN12L, SMAD2, SPATA21, SPATA6L, SPINK9, SPIRE2, SPP2, SPTLC3,
SRD5A1, STK33, STPG1, SULT1B1, SUZ12P1, SZT2, TBC1D8B, TCAF2, TCEANC2, TCF23, TCTN1, TEX35, TEX9, TFAP4, TIGD1, TLCD2, TMEM182, TMEM192, TMEM212, TMEM213, TMEM266, TMEM45A, TOGARAM2, TPH2, TRAPPC3L,
TRIM72, TRIM73, TSLIG3C, TTC34, TTC7B, UGGT2, UNC80, USHBP1, USP8, VPS13B, WDPCP, WFDC1, WHAMMP3, WTIP, XPNPEP3, XRCC2, ZBTB8A, ZBTB8B, ZDHHC15, ZKSCAN3, ZNF19, ZNF26, ZNF273, ZNF280D, ZNF37A,
ZNF37BP, ZNF382, ZNF383, ZNF385C, ZNF431, ZNF445, ZNF471, ZNF480, ZNF506, ZNF519, ZNF527, ZNF556, ZNF562, ZNF621, ZNF665, ZNF670-ZNF695, ZNF674, ZNF713, ZNF774, ZNF785, ZNF793, ZNF8, ZNF829, ZNF891, ZSCAN30
